dendrite cytoplasm (GO:0032839)
Rattus norvegicus, miEAA, GO Annotations indirect mature

microRNAs (6):
- rno-miR-17-5p
- rno-miR-290
- rno-miR-181a-5p
- rno-miR-26a-5p
- rno-miR-350
- rno-miR-1-3p
